Organism: Homo sapiens
Source: Gene Ontology annotations
Aspect: molecular function
Evidence codes: IBA biological aspect of ancestor; IC inferred by curator; IDA direct assay; IEA electronic annotation; IMP mutant phenotype; ISS sequence or structural similarity; NAS non-traceable author statement

Genes annotated directly (11):
- ADGRG1 (adhesion G protein-coupled receptor G1): enables, ISS; IEA
- ADGRG6 (adhesion G protein-coupled receptor G6): enables, ISS
- CLEC14A (C-type lectin domain containing 14A): enables, IBA
- COL11A1 (collagen type XI alpha 1 chain): enables, NAS PMID:3182841
- ITGAV (integrin subunit alpha V): enables, IDA (has input ITGB3; has input VTN) PMID:22505472
- ITGB3 (integrin subunit beta 3): enables, IDA (has input ITGAV; has input VTN) PMID:22505472
- SMOC1 (SPARC related modular calcium binding 1): enables, IEA; IBA
- SMOC2 (SPARC related modular calcium binding 2): enables, IBA
- SSC5D (scavenger receptor cysteine rich family member with 5 domains): enables, ISS; IEA
- THSD1 (thrombospondin type 1 domain containing 1): enables, IMP PMID:27895300
- VEGFA (vascular endothelial growth factor A): enables, IC PMID:14570917

Genes annotated directly: enables, IEA (15):
- ITGA2B (integrin subunit alpha 2b)
- ELN (elastin)
- ADAMTS5 (ADAM metallopeptidase with thrombospondin type 1 motif 5)
- TGFBI (transforming growth factor beta induced)
- BGN (biglycan)
- NID1 (nidogen 1)
- OLFML2B (olfactomedin like 2B)
- OLFML2A (olfactomedin like 2A)
- THBS1 (thrombospondin 1)
- SPARC (secreted protein acidic and cysteine rich)
- SPOCK2 (SPARC (osteonectin), cwcv and kazal like domains proteoglycan 2)
- CCN1 (cellular communication network factor 1)
- ADAMTS15 (ADAM metallopeptidase with thrombospondin type 1 motif 15)
- DCN (decorin)
- SPP1 (secreted phosphoprotein 1)

Genes annotated directly: enables, IBA; IEA (4):
- CD248 (CD248 molecule)
- DMP1
- FBLN2 (fibulin 2)
- VTN (vitronectin)

Further genes annotated to more specific terms (31):
- ACHE (acetylcholinesterase (Yt blood group))
- ADAM9 (ADAM metallopeptidase domain 9)
- ADAMTSL2 (ADAMTS like 2)
- ADAMTSL5 (ADAMTS like 5)
- AGRN (agrin)
- AMBP (alpha-1-microglobulin/bikunin precursor)
- BCAM (basal cell adhesion molecule (Lutheran blood group))
- CHADL (chondroadherin like)
- CTSS (cathepsin S)
- DAG1 (dystroglycan 1)
- GPC1 (glypican 1)
- ITGA2 (integrin subunit alpha 2)
- ITGB1 (integrin subunit beta 1)
- LACRT (lacritin)
- LGALS1 (galectin 1)
- LGALS3 (galectin 3)
- LRRC15 (leucine rich repeat containing 15)
- LTBP1 (latent transforming growth factor beta binding protein 1)
- LTBP2 (latent transforming growth factor beta binding protein 2)
- LYPD3 (LY6/PLAUR domain containing 3)
- MFAP5 (microfibril associated protein 5)
- PLEKHA2 (pleckstrin homology domain containing A2)
- POLR2A (RNA polymerase II subunit A)
- PXDN (peroxidasin)
- RPSA (ribosomal protein SA)
- RPSA2 (ribosomal protein SA 2)
- SHH (sonic hedgehog signaling molecule)
- SLIT2 (slit guidance ligand 2)
- TINAGL1 (tubulointerstitial nephritis antigen like 1)
- TNXB (tenascin XB)
- VWA1 (von Willebrand factor A domain containing 1)

GO term: extracellular matrix binding
Binding to a component of the extracellular matrix.
Identifier: GO:0050840
Synonyms: extracellular matrix constituent binding
Parent terms: is a binding
Child terms with annotated genes: laminin binding (25); microfibril binding (7); collagen fibril binding (3)
